# TG(14:1(9Z)/18:2(9Z,12Z)/18:1(11Z))

Organism: Homo sapiens
Source: Harmonizome dataset HMDB Metabolites of Enzymes
Set type: metabolite
Association: protein-metabolite associations by manual literature curation
Measurement: association by literature curation

Genes (34):
APOA1, APOA4, APOA5, APOB, APOC3, APOE, CD36, CEL, CES1, CETP, CPT1A, CPT1B, CPT2, DGAT1, DGAT2, LIPA, LIPC, LIPE, LIPF, LIPG, LPL, MGLL, MOGAT1, MOGAT2, MOGAT3,
MTTP, P4HB, PLB1, PNLIP, PNLIPRP1, PNLIPRP2, PNPLA3, PNPLA4, SLC27A1

Link: http://www.hmdb.ca/metabolites/HMDB48071
